Organism: Rattus norvegicus
Source: Alliance of Genome Resources disease annotations
Evidence codes: IEA electronic annotation

Associated genes (1):
- Igsf1 (immunoglobulin superfamily, member 1): implicated via orthology, IEA based on IGSF1 (Hsa), Igsf1 (Mmu)

Disease: IGSF1 deficiency syndrome
A syndrome characterized by hypothyroidism that is present at birth, delayed testosterone increase in puberty, and testicular enlargement in adulthood that has material basis in mutation of the IGSF1 gene on chromosome Xq26.
Identifier: DOID:0111140
Synonyms: central hypothyroidism and testicular enlargement; central hypothyroidism with testicular enlargement; CHTE; IGSF1-RELATED CONDITION; X-linked central congenital hypothyroidism with late-onset macroorchidism; X-linked central congenital hypothyroidism with late-onset testicular enlargement
Parent terms: is a X-linked recessive disease; is a hypothyroidism; is a testicular disease
